Organism: Homo sapiens
Source: Harmonizome dataset HMDB Metabolites of Enzymes
Set type: metabolite
Association: protein-metabolite associations by manual literature curation
Measurement: association by literature curation

Genes (34):
MGLL, LPL, APOE, DGAT2, CETP, CPT1B, PNPLA3, CD36, P4HB, MOGAT1, CPT2, APOC3, CEL, PNLIPRP2, LIPA, APOB, MOGAT3, CPT1A, APOA1, LIPG, DGAT1, PNLIP, APOA5, CES1, LIPF,
LIPE, PLB1, LIPC, APOA4, PNLIPRP1, PNPLA4, MTTP, SLC27A1, MOGAT2

Gene list: TG(22:1(13Z)/20:3n6/22:5(7Z,10Z,13Z,16Z,19Z))
Link: http://www.hmdb.ca/metabolites/HMDB51728
